Organism: Homo sapiens
Source: GenCC gene-disease validity submissions

Genes (1):
- GLI3 (GLI family zinc finger 3): definitive (autosomal dominant, Ambry Genetics); strong (autosomal dominant, Labcorp Genetics (formerly Invitae)) PMID:11978771 PMID:15739154; definitive (autosomal dominant, Laboratory for Molecular Medicine); supportive (autosomal dominant, Orphanet) PMID:20301638; 2 more

Disease: Pallister-Hall syndrome
Identifier: MONDO:0007804
